oligosaccharide biosynthetic process
Arabidopsis thaliana, Gene Ontology annotations

The chemical reactions and pathways resulting in the formation of oligosaccharides, molecules with between two and (about) 20 monosaccharide residues connected by glycosidic linkages.

Identifier: GO:0009312
Synonyms: oligosaccharide anabolism; oligosaccharide biosynthesis; oligosaccharide formation; oligosaccharide synthesis
Parent terms: is a oligosaccharide metabolic process; is a carbohydrate biosynthetic process
Child terms with annotated genes: disaccharide biosynthetic process (34)
Aspect: biological process
Evidence codes: IDA direct assay; IEA electronic annotation

Genes annotated directly (1):
- AT2G05320 (beta-1,2-N-acetylglucosaminyltransferase II): involved in, IDA PMID:11229321; IEA

Further genes annotated to more specific terms (34):
- ATTPPA (Haloacid dehalogenase-like hydrolase (HAD) superfamily protein)
- AT3G58560 (DNAse I-like superfamily protein)
- TPS10
- TPS11 (trehalose phosphatase/synthase 11)
- NAC042 (NAC domain containing protein 42)
- TPPE (Haloacid dehalogenase-like hydrolase (HAD) superfamily protein)
- TPS8 (trehalose-6-phosphatase synthase S8)
- SPS1F (sucrose phosphate synthase 1F)
- TPPI (Haloacid dehalogenase-like hydrolase (HAD) superfamily protein)
- TPS5 (trehalose phosphatase/synthase 5)
- TPPD (Haloacid dehalogenase-like hydrolase (HAD) superfamily protein)
- TPPB (trehalose-6-phosphate phosphatase)
- TPPF (Haloacid dehalogenase-like hydrolase (HAD) superfamily protein)
- TPPJ (Haloacid dehalogenase-like hydrolase (HAD) superfamily protein)
- SBPASE (sedoheptulose-bisphosphatase)
- FBP (Inositol monophosphatase family protein)
- SPS3F (sucrose phosphate synthase 3F)
- SPP2 (sucrose-6F-phosphate phosphohydrolase 2)
- TPS7 (trehalose-phosphatase/synthase 7)
- TPPG (Haloacid dehalogenase-like hydrolase (HAD) superfamily protein)
- TPPC (Haloacid dehalogenase-like hydrolase (HAD) superfamily protein)
- AT2G35840 (Sucrose-6F-phosphate phosphohydrolase family protein)
- ATTPS6 (UDP-Glycosyltransferase / trehalose-phosphatase family protein)
- TPS9 (trehalose-phosphatase/synthase 9)
- TPPH (Haloacid dehalogenase-like hydrolase (HAD) superfamily protein)
- TPS1 (trehalose-6-phosphate synthase)
- ATSPS4F (Sucrose-phosphate synthase family protein)
- TPS4 (trehalose-6-phosphatase synthase S4)
- AT3G54270 (sucrose-6F-phosphate phosphohydrolase family protein)
- TPS2 (trehalose-6-phosphate synthase)
- SPP1
- SPS2F (sucrose phosphate synthase 2F)
- CT-BMY (chloroplast beta-amylase)
- TPS3 (trehalose-phosphatase/synthase 3)
